positive regulation of transcription from RNA polymerase II promoter in response to salt stress (GO:0036251)
Caenorhabditis elegans, WormEnrichr library Coexpression Predicted GO Biological Process 2018

Set type: genes predicted for the term from their co-expression with genes already linked to it

Genes (200):
afd-1, agef-1, agl-1, alkb-8, ama-1, anc-1, apc-17, arid-1, atg-9, atl-1, atm-1, atx-2, blmp-1, cand-1, cbp-1, ced-1, chc-1, cls-2, cmtr-1, cogc-1, copa-1, copb-2, cpsf-1, daf-2, daf-8,
depd-5, dhc-1, dhhc-8, dig-1, dys-1, ears-1, eat-17, eel-1, egl-45, ego-2, emb-9, epg-3, epg-5, epi-1, F10G7.10, F46F11.1, F55F10.1, fln-1, frm-1, gap-3, gbf-1, gck-4, gcn-1, gon-1, gon-2,
hecd-1, hgap-2, him-4, hmr-1, hpo-11, hpo-29, iars-1, ints-1, jac-1, K02F3.2, laf-1, lam-2, lars-1, lem-2, let-363, let-526, let-711, let-765, let-805, lin-13, lin-36, lin-38, lin-59, lpd-3, lrk-1,
lrp-1, lrp-2, mac-1, mca-3, mel-28, mig-6, mrck-1, nhl-2, nol-6, npp-21, npp-3, npp-6, nsun-2, osm-3, pac-1, pad-1, par-1, par-4, pezo-1, phka-1, phkb-1, phm-2, pifk-1A, pigw-1, plx-1,
pod-2, pole-1, pqn-80, prp-8, psme-4, R06F6.8, rbc-1, rde-12, rga-4, rha-2, rin-1, rle-1, rme-8, rpm-1, rrf-3, rsks-1, sam-10, sax-7, sca-1, scc-2, scc-3, sdc-3, sec-16A.1, sec-16A.2, sel-2,
set-16, set-26, sfa-1, sma-1, sma-9, smg-1, smg-2, smgl-1, snf-6, snrp-200, sos-1, spc-1, sqd-1, sqv-6, srpa-72, ssl-1, sumv-2, sup-37, taf-6.2, tank-1, tat-3, tat-5, tbc-14, tbc-17, ten-1,
tftc-1, tln-1, toe-1, tol-1, top-3B, tra-1, trpp-8, trr-1, tsg-101, ttc-7, tub-2, ubr-1, ubr-5, unc-116, unc-16, unc-22, unc-33, unc-34, unc-44, unc-52, unc-68, unc-70, unc-73, unc-82, unc-89,
uso-1, vab-10, vars-1, vps-11, vps-13D, vps-15, vps-18, vps-50, W07E11.1, wars-1, wve-1, xpd-1, xrn-1, Y45F10D.7, Y54E10A.11, Y54E2A.4, Y56A3A.2, Y59C2A.2, Y61A9LA.10, Y92H12BL.1, zfp-1, znfx-1, zoo-1, zyg-8, zyg-9
